OSER1-DT (OSER1 divergent transcript)
Homo sapiens, LncTarD

Positively regulated targets (1):
- RAB23 (RAB23, member RAS oncogene family): Hepatocellular carcinoma, ceRNA(miR-372-3p), cell proliferation(+);cell migration(+);cell invasion(+);apoptosis process(-);tumorigenesis(+);IKK/NF-kB signaling pathway(+);tumor growth(+); PMID 31635804
